GO term: isomerase activity
Species: Schizosaccharomyces pombe
Database: Gene Ontology annotations
Description: Catalysis of the geometric or structural changes within one molecule. Isomerase is the systematic name for any enzyme of EC class 5.
Identifier: GO:0016853
Parent terms: is a catalytic activity
Child terms with annotated genes: racemase and epimerase activity (10); cis-trans isomerase activity (15); intramolecular oxidoreductase activity (16); intramolecular transferase activity (17); macromolecular conformation isomerase activity (103)
Aspect: molecular function
Evidence codes: IBA biological aspect of ancestor; IEA electronic annotation

Genes annotated directly (2):
- SPOM_SPCC417.11C (glutamate-1-semialdehyde 2,1-aminomutase aminotransferase): enables, IBA
- gal10 (UDP-glucose 4-epimerase/aldose 1-epimerase Gal10): enables, IEA

Further genes annotated to more specific terms (158):
alr1, alr2, ani1, ani2, aro7, brr2, cbf5, cdc28, chl1, cnd3, cut14, cut3, cut7, cyp1, cyp3, cyp4, cyp7, cyp8, cyp9, dbl8, dbp10, dbp2, dbp3, dbp5, dbp6,
dbp7, dbp8, dbp9, ddx27, deg1, dhc1, dhx29, dhx37, dna2, erg2, erg7, fal1, fbh1, fkh1, fml1, fml2, gih35, gpm1, has1, hca4, his6, hrq1, hrr1, idi1, irc3,
klp2, klp3, klp5, klp6, klp8, klp9, knk1, mak5, mcm2, mcm3, mcm4, mcm5, mcm6, mcm7, mgs1, mpd1, mpi1, mrh5, mri1, mss116, mtl1, mtr4, mug182, myo1, myo2,
myo51, myo52, myp2, oaa1, pdi1, pdi2, pdi3, pdi4, pdi5, pfh1, pgi1, pgm1, pgm2, pin1, pkl1, pku70, pku80, pmm1, ppi1, prh1, prp11, prp16, prp22, prp28, prp43,
ptr8, pus1, pus2, pus3, pus4, pus7, pus9, rad15, rad50, rct1, rec12, rki1, rok1, rpe1, rpm2, rpt1, rpt2, rpt3, rpt4, rpt5, rpt6, rqh1, rqt2, rrp3, rvb1,
rvb2, sce3, sen1, ski2, spb4, spg4, SPOM_SPAC1296.01C, SPOM_SPAC13C5.05C, SPOM_SPAC1F7.10, SPOM_SPAC694.02, SPOM_SPCC576.02, SPOM_SPCC737.07C, srs2, sry1, ste13, sum3, tea2, tif1, tif11, tlh1, tlh2, top1, top2, top3, tpi1,
trp1, uap56, ucp12, uge1, upf1, wis2, ypa1, ypa2
